# negative regulation of motile cilium assembly

Organism: Macaca mulatta
Source: Gene Ontology annotations
Aspect: biological process
Evidence codes: IEA electronic annotation

Any process that stops, prevents or reduces the frequency, rate or extent of motile cilium assembly.

Genes annotated directly (2):
- KATNIP (katanin interacting protein): involved in, IEA
- RAB10 (RAB10, member RAS oncogene family): involved in, IEA

Identifier: GO:1905504
Parent terms: is a negative regulation of cilium assembly; is a regulation of motile cilium assembly
Regulates: negatively regulates motile cilium assembly
